12406872-Table4
Homo sapiens, Harmonizome dataset GeneSigDB Published Gene Signatures

Study: PMID:12406872
Link: http://genesigdb.org/genesigdb/signaturedetail.jsp?signatureId=12406872-Table4
Set type: PubMedID
Association: gene-PubMedID associations by PubMedID of publication reporting gene signature
Measurement: association by data aggregation

Genes (267):
AARS1, ACLY, ACOX3, ACTB, ACTG1, ACTN3, ACTR1A, ADA, ADAM8, ADRA1B, AHCY, AHR, AKAP11, AKR1B1, AKR7A2, ALDOA, ALOX5AP, ANXA11, ANXA7, ARHGAP4, ATM, ATP11A, ATP5F1B, ATP5F1C, ATP5MC2,
B4GALT5, BACH2, BCL2L1, BIRC5, C1S, C2CD5, CACYBP, CASP1, CASP3, CBFB, CBL, CCNF, CCT5, CCT6A, CD4, CD6, CD69, CD79B, CDC20, CDC25B, CDC42, CDK2, CDK4, CDT1, CETN2,
CHUK, CKS2, CLIC2, CLTC, CNTN1, COL1A2, COL5A1, COPS7A, CREM, CRIP1, CS, CSNK1D, DDIT3, DDX11, DDX21, DLD, DLG5, DOC2B, E2F1, E2F4, ECHS1, EFNB2, EIF4B, EIF4G3, ELF1,
ENO1, ERG, EZH2, FBXO22, FGR, FKBP1A, FKBP4, FOLR1, FOXM1, FPGS, FZD9, GABBR1, GARS1, GBF1, GDI2, GJB2, GLG1, GLO1, GNB2, GOT2, GPR18, GPX3, GSPT1, GSS, GSTP1,
H3-3B, HDGF, HIRIP3, HIVEP2, HK1, HLA-A, HLA-DRB1, HMOX2, HNRNPDL, HPRT1, HSPA5, HSPD1, ICAM2, IGFBP4, IL13RA1, IMPDH1, INPPL1, INSM1, IRAG2, ITGAL, ITGAX, JPT1, KDELR2, KMT2A, KPNA2,
LCP1, LDHB, LTB, MAP3K5, MAPRE1, MARS1, MAX, MBL2, MCM7, MDFI, MDH1, MDH2, ME1, MGMT, MLF2, MMP9, MS4A2, MS4A7, MSRB1, MXI1, MYBL2, MYL6, NBL1, NEDD1, NFKB1,
NMBR, NME1, NME2, NNT, NPPA, NR2C1, NR4A1, NSD2, NUDT1, NXPH3, OAT, OGDH, ORM1, PA2G4, PABPC4, PCNA, PDCD6, PEX13, PFKP, PGAM1, PHKG2, PHYH, PIK3C3, PIM2, PKMYT1,
PLAU, PLOD3, PLTP, PMAIP1, PMM2, POLD2, POLR3K, POR, POU2AF1, PPIF, PPP4C, PRDX3, PRKACG, PRKAG1, PRKAR1A, PRSS22, PSMA2, PSMA7, PSMB9, PSMC2, PTPRA, PURB, RAC1, RAD1, RALA,
RALY, RAP1B, RARA, RASGRP2, RCN2, RER1, RET, RGS10, RNPS1, RPA3, RPL11, RPL27, SACS, SDHB, SEC61B, SELL, SEMA5A, SERPINF1, SH3BP2, SHMT2, SIAH1, SLC25A13, SLC25A15, SLC25A5, SLC7A5,
SMARCD2, SMPD2, SNRPB, SPAG9, STAG3, STAT3, STUB1, SULT1A1, SULT1A2, SULT1A3, SUPT4H1, SYT7, TAGLN2, TEC, TK1, TMSB4X, TNFRSF11A, TNFRSF17, TNFSF8, TOP1, TPI1, TRIP13, TTK, TUBB4A, TUBG2,
TXN, UBE2A, UBE4A, UFL1, UQCRC2, UROS, VCL, VDAC2, VGF, VIM, VNN2, XPO1, YWHAG, ZFPL1, ZNF10, ZNF41, ZWINT
